Organism: Homo sapiens
Source: miEAA, GO Annotations indirect mature

microRNAs (40):
hsa-miR-6875-3p hsa-miR-1260b hsa-miR-4659b-3p hsa-miR-3117-3p hsa-miR-148b-3p hsa-miR-329-3p hsa-miR-20a-3p hsa-miR-4497 hsa-miR-192-5p hsa-miR-4659a-3p hsa-miR-7111-3p hsa-miR-126-5p hsa-miR-1197 hsa-miR-4789-3p hsa-miR-603 hsa-miR-3658 hsa-miR-6881-3p hsa-miR-378a-5p hsa-miR-3941 hsa-miR-26b-5p hsa-miR-362-3p hsa-miR-3662 hsa-miR-324-5p hsa-miR-3646 hsa-miR-6780a-3p
hsa-miR-96-5p hsa-miR-1-3p hsa-miR-4477a hsa-miR-3151-3p hsa-miR-155-5p hsa-miR-1227-3p hsa-miR-16-5p hsa-miR-98-5p hsa-miR-125b-5p hsa-miR-34a-5p hsa-miR-4454 hsa-miR-8485 hsa-miR-1200 hsa-miR-215-5p hsa-let-7b-5p

microRNA set: galactosylceramide biosynthetic process (GO:0006682)
